abolished phosphatase activity
Schizosaccharomyces pombe, PomBase single-locus phenotype annotations

A molecular function phenotype in which a phosphatase activity is absent.

Identifier: FYPO:0004303
Synonyms: phosphatase activity abolished
Parent terms: is a abolished catalytic activity; is a abnormal phosphatase activity

Genes whose perturbation gives this phenotype (7):
- clp1 (Cdc14 family protein phosphatase Clp1): clp1-D257A (amino_acid_mutation, Not assayed or wild type, Enzyme assay data) PMID:16950131; clp1-C286S (amino_acid_mutation, Not assayed or wild type, Enzyme assay data) PMID:18951025; clp1-C286S (amino_acid_mutation, Not assayed or wild type, Enzyme assay data) PMID:16950131; 1 more
- duf89 (cobalt/nickel-dependent phosphatase): duf89-D290A (amino_acid_mutation, Overexpression, Enzyme assay data) PMID:35314193; duf89-D252A (amino_acid_mutation, Overexpression, Enzyme assay data) PMID:35314193; duf89-D252N (amino_acid_mutation, Overexpression, Enzyme assay data) PMID:35314193
- duf8901 (cobalt/nickel-dependent phosphatase): duf8901-D248A (amino_acid_mutation, Overexpression, Enzyme assay data) PMID:35314193; duf8901-D195A (amino_acid_mutation, Overexpression, Enzyme assay data) PMID:35314193; duf8901-N249A (amino_acid_mutation, Overexpression, Enzyme assay data) PMID:35314193; 3 more
- fcp1 (RNA polymerase II CTD phosphatase Fcp1): fcp1-D297E (amino_acid_mutation, Not assayed or wild type, Enzyme assay data) PMID:12556522; fcp1-Cter (partial_amino_acid_deletion, Not assayed or wild type, Enzyme assay data) PMID:11839823; fcp1-R223A (amino_acid_mutation, Not assayed or wild type, Enzyme assay data) PMID:12556522; 13 more
- ibp1 (Cdc25 family phosphatase Ibp1): ibp1-R76A (amino_acid_mutation, Not assayed or wild type, Enzyme assay data) PMID:14508607; ibp1-S73A (amino_acid_mutation, Not assayed or wild type, Enzyme assay data) PMID:14508607; ibp1-C70S (amino_acid_mutation, Not assayed or wild type, Enzyme assay data) PMID:14508607
- siw14 (inositol pyrophosphatase Siw14): siw14-C189S (amino_acid_mutation, Overexpression, Enzyme assay data) PMID:37772819; siw14-(79-287)-C189S (amino_acid_deletion_and_mutation, Overexpression, Enzyme assay data) PMID:37772819
- syj1 (inositol-1,4,5-trisphosphate 5-phosphatase 1): syj1-D838G (amino_acid_mutation, Not assayed or wild type, Enzyme assay data) PMID:11348594; syj1-K669E,K808N (amino_acid_mutation, Not assayed or wild type, Enzyme assay data) PMID:11348594; syj1-K669E,K808E (amino_acid_mutation, Not assayed or wild type, Enzyme assay data) PMID:11348594; 1 more
